chr16 13449523 13471180
Mus musculus, miEAA, miRBase Cluster precursor

microRNAs (3):
mmu-mir-365-1, mmu-mir-6365, mmu-mir-193b
